# voltage-gated potassium channel activity involved in bundle of His cell action potential repolarization

Organism: Rattus norvegicus
Source: Gene Ontology annotations
Aspect: molecular function
Evidence codes: ISO sequence orthology

Enables the transmembrane transfer of a potassium ion by a voltage-gated channel through the plasma membrane of a bundle of His cell contributing to the repolarization phase of an action potential. A voltage-gated channel is a channel whose open state is dependent on the voltage across the membrane in which it is embedded.

Genes annotated directly (1):
- Kcna5 (potassium voltage-gated channel subfamily A member 5): enables, ISO

Identifier: GO:0086087
Parent terms: is a voltage-gated potassium channel activity involved in cardiac muscle cell action potential repolarization
